congenital contractural arachnodactyly
Homo sapiens, Rat Genome Database disease ontology annotations

A distal arthrogryposis characterized by contractures, arachnodactyly, scoliosis, and crumpled ears that has material basis in heterozygous mutation in the FBN2 gene on chromosome 5q23.3.

Identifier: DOID:0111595
Synonyms: Beals-Hecht syndrome; Beals syndrome; CCA; contractural arachnodactyly, Beals type; DA9; distal arthrogryposis type 9
Parent terms: is a distal arthrogryposis; is a autosomal dominant disease; is a physical disorder; is a Arachnodactyly; is a Contracture
Evidence codes: EXP inferred from experiment; IAGP association of genotype and phenotype

Genes annotated directly (3):
- FBN2 (fibrillin 2): EXP from CTD; IAGP from ClinVar; IAGP from OMIM; 29 more
- FBN1 (fibrillin 1): IAGP from ClinVar PMID:25741868
- LOC126807501: IAGP from ClinVar PMID:25741868
